Organism: Homo sapiens
Source: ChEA3 tissue library, fibroblast
Content: genes co-expressed with the factor in samples of this tissue

Co-expressed genes (300):
NUFIP2, RBM12, UTP20, NUP153, USP24, SMG1, CDK12, OTULIN, ICE1, RNF38, AHCTF1, ANAPC1, EP300, MED13, HNRNPA3, UBXN7, WDFY3, CBL, STRN, NSD1, ALMS1, HNRNPU, PRKDC, RP11-332O19.2, LSM14A,
SMCHD1, CNOT1, DDX18, RP11-640N20.1, TICRR, CEP192, PRRC2C, PURB, TASOR2, CHD1, ZNF217, MED14, XPO4, ANKRD17, LRBA, RFX7, DDX6, TRA2B, IPO7, MBTD1, PTBP3, XPO1, PANK3, SMG1P1, DDX17,
KMT2A, NF1, ZBTB39, TCERG1, PRR14L, RBM33, USP9X, IPO5, CHD8, NCKAP1, TAOK1, NOC3L, QSER1, ASXL2, NUCLEOLIN, FBXO30, RANBP2, PAXBP1, PAICS, DHX9, SMG1P3, RBM12B, CAMSAP2, RP11-1023L17.1, WAPL,
MSL2, HASPIN, ACACA, AFDN, ABI2, NR2C2, DDI2, RBBP8, HEATR1, TJP1, USP15, U2SURP, MYSM1, ZNF609, FNBP4, KIAA1143, KRT18P31, TNRC6A, TAS2R13, OTUD4, JMJD1C, PDS5A, SMARCC1, FEM1B, YOD1,
AFF4, DICER1, ADAM22, WAC, SPRY4, RBM27, ZKSCAN8, LRIG2, CTDSPL2, NUP98, NUP205, WDHD1, SUPT16H, BTAF1, FUBP1, MED13L, CHML, TOPBP1, UBR5, MTCO1P27, DYRK1A, RFWD3, HTT, SCAF4, SIRT1,
KIAA1328, MED1, HUWE1, MTOR, EPC2, ZNF24, WWC2, BPTF, TCF20, TNKS2, UBR4, CUL3, CKAP5, SETD5, TAF5L, TOP2B, ZNF460, PEAK1, PRPF8, CRKL, PIK3C2A, UBE3A, SETD2, PPP1CC, UTRN,
SP3, KDM1A, GSK3B, PRKD3, RALGAPB, XPO5, ARHGAP5, TRIP12, AGO2, ANKRD50, TAF4B, WDR26, DMXL1, CBX1, MTMR12, NOLC1, YTHDC1, SCAF8, PNN, HIPK1, HIP1, DDX21, OR7E104P, SMARCA5, KLHL15,
SFSWAP, SERBP1, WNK1, GTF3C4, KNTC1, CREBBP, CDC25A, HMGB1P19, PLEKHA8, RBM15, CSDE1, TAS2R3, FRYL, SMAD4, CYP4A22, NEDD4, NUP155, SF3B3, CAPRIN1, ATXN7, USP7, DIS3, RNF169, XPO7, RESF1,
TLK2, BRAF, PATE3, NEMP1, PHLPP1, MARCHF1, RTTN, PIKFYVE, ATXN1L, LRP6, NLK, MACF1, ANP32A, MIER3, SMG7, POLA1, SYNE2, HNRNPA2B1, HOMER1, PPP4R2, SMCR8, CDKN1B, GINS1, ARPP19, EIF4EBP2,
PHF3, PBRM1, ARFGEF2, RP11-382A20.3, BMS1, BLOC1S6, AGFG1, CCNT2, BRIP1, OPA1, ZNF532, AC004920.2, E2F8, NDC1, ZNF207, HNRNPH3, FAM241A, HAUS6, SRRM2, EIF3A, NR1D2, KLHL23, RIF1, CHD2, RLIM,
POU2F1, UBN2, MEX3C, CBX5, PPP4R3A, RBBP6, DIP2B, MAPK8, G3BP2, FOXJ3, KPNA5, LRPPRC, GTF2I, IL1RAP, NUP214, AP1G1, MTX3, TNPO1, NRIP1, ARFGEF1, CELF1, CCDC88A, BOD1L1, GEN1, DIDO1,
PIP5K1A, CSE1L, GRK3, TOMM70, DHX15, SELENOI, BIRC6, DYRK2, NRAS, GJC1, NASP, CEP350, RLF, CLASP1, LEMD3, SLC4A7, KIF1B, UBA2, FIGN, GMPS, ZBTB37, LARP1, CENPI, NOPCHAP1, MAT2A

Transcription factor: ZNF507 (zinc finger protein 507)
